# cardiomyopathies;

Organism: Homo sapiens
Source: Harmonizome dataset GAD Gene-Disease Associations
Set type: disease
Association: gene-disease associations curated from genetic association studies
Measurement: genetic association by data aggregation from genome-wide association and other genetic association studies

A group of diseases in which the dominant feature is the involvement of the CARDIAC MUSCLE itself. Cardiomyopathies are classified according to their predominant pathophysiological features (DILATED CARDIOMYOPATHY; HYPERTROPHIC CARDIOMYOPATHY; RESTRICTIVE CARDIOMYOPATHY) or their etiological/pathological factors (CARDIOMYOPATHY, ALCOHOLIC; ENDOCARDIAL FIBROELASTOSIS).. A disease of the heart muscle or myocardium proper. Cardiomyopathies may be classified as either primary or secondary, on the basis of etiology, or on the pathophysiology of the lesion: hypertrophic, dilated, or restrictive. (Experimental Factor Ontology, EFO_0000318)

Genes (1):
MYBPC3
